GABA catabolic process
Schizosaccharomyces pombe, Gene Ontology annotations

The chemical reactions and pathways resulting in the breakdown of gamma-aminobutyric acid (GABA).

Identifier: GO:0009450
Synonyms: 4-aminobutanoate catabolic process; 4-aminobutanoate catabolism; 4-aminobutyrate catabolic process; 4-aminobutyrate catabolism; GABA catabolism; gamma-aminobutyric acid breakdown
Parent terms: is a amino acid catabolic process; is a non-proteinogenic amino acid catabolic process
Aspect: biological process
Evidence codes: EXP inferred from experiment; IBA biological aspect of ancestor; IEA electronic annotation; ISO sequence orthology

Genes annotated directly (3):
- ssd1 (succinate-semialdehyde dehydrogenase (NAD(P)(+))): involved in, IEA; ISO; IBA
- ssd2 (succinate-semialdehyde dehydrogenase): involved in, IEA; ISO; IBA
- uga1 (4-aminobutyrate transaminase): involved in, EXP PMID:17355287; IBA
